RBM26
Homo sapiens, Enrichr library Enrichr Submissions TF-Gene Coocurrence

Set type: genes that most often occur with a transcription factor in gene lists submitted by users
Resource: http://amp.pharm.mssm.edu/Enrichr

Genes (299):
ACIN1, ADNP, AFF4, AHCTF1, AHNAK, AKAP13, AKAP9, ANKRD11, ANKRD12, ANKRD17, APC, ARGLU1, ARHGAP5, ARID1A, ARID4A, ARID4B, ASH1L, ATF7IP, ATM, ATP2A2, ATP2B1, ATRX, ATXN2, BAZ1A, BAZ2B,
BCLAF1, BIRC6, BOD1L1, BPTF, BRWD1, BTAF1, CAPRIN1, CCAR1, CCDC88A, CCNL1, CCNT2, CD2AP, CELF1, CELSR1, CEP170, CEP350, CHD1, CHD2, CHD4, CHD6, CHD7, CHD9, CISD2, CLTC, COLEC11,
CPSF6, CREB1, CTDSP2, DDR2, DDX17, DDX21, DDX3X, DDX46, DDX5, DDX6, DEK, DHX15, DHX36, DHX9, DICER1, DMTF1, DNM1L, DST, EEA1, EIF3A, EIF4G2, EIF4G3, EIF5B, EML4, EPRS1,
ERBIN, ETNK1, FLNB, FNBP4, FNDC3A, FRYL, FUBP1, FUS, FXR1, GIGYF2, GLS, GOLGA4, GTPBP4, HECTD1, HNRNPA1, HNRNPA2B1, HNRNPA3, HNRNPC, HNRNPD, HNRNPDL, HNRNPH1, HNRNPK, HNRNPM, HNRNPR, HNRNPU,
HOOK1, HOOK2, HOOK3, HSP90AA1, HSPA4, HSPA8, HSPH1, HUWE1, ILF3, INTS6, IVNS1ABP, JMJD1C, KHSRP, KIF5B, KMT2A, KMT2C, KMT2E, KPNB1, KTN1, LARP1, LARP4, LCOR, LMO7, LPP, LRIG1,
LRRFIP1, LUC7L2, LUC7L3, MACF1, MAP4K4, MATR3, MBNL1, MBNL2, MED13, MED13L, MGA, MKI67, MRPS7, MTDH, MTF2, MYCBP2, MYH9, NAA15, NAP1L1, NASP, NCOA3, NCOR1, NEMF, NF1, NFAT5,
NIPBL, NKTR, NLRP6, NOP58, NPM1, NUCKS1, NUCLEOLIN, NUFIP2, NUP153, OGT, OSBPL8, OTUD4, PABPC1, PAPOLA, PBRM1, PCF11, PCM1, PDPK1, PDS5A, PDS5B, PHF20L1, PHF3, PHIP, PICALM, PIK3C2A,
PIK3R1, PITRM1, PKN2, PNISR, PNN, POLR1G, PPIG, PPP1R12A, PRP4K, PRPF38B, PRPF39, PRPF40A, PRRC2C, PSIP1, PTBP2, PUM1, PUM2, PXDN, QSER1, RANBP2, RAPGEF6, RB1CC1, RBBP6, RBM25, RBM39,
RBM5, RC3H2, REV3L, RICTOR, RIF1, ROCK1, ROCK2, RSF1, RSRC2, SCAF11, SEC63, SENP6, SERBP1, SETD2, SETX, SF3B1, SFPQ, SLC38A2, SLC4A7, SLK, SLTM, SMARCA5, SMARCAD1, SMC3, SMC4,
SMC5, SMCHD1, SMG1, SON, SPAG9, SPEN, SPTBN1, SRCAP, SREK1, SRRM1, SRRM2, SRSF1, SRSF10, SRSF11, SRSF3, SRSF5, SRSF6, SRSF7, SSB, STAG2, SYNCRIP, TAF15, TAOK1, TARDBP, TBL1XR1,
TCERG1, TCF12, TCF4, TFRC, THOC2, THRAP3, TIA1, TMPO, TNPO1, TNRC6A, TNRC6B, TOP1, TOP2B, TPR, TRA2A, TRA2B, TRAF3, TRIM33, TRIP12, TTC14, TUT4, U2SURP, UBE3A, UBR5, USP15,
USP34, USP47, USP9X, VPS13A, VPS13C, WAC, WAPL, WNK1, WSB1, XPO1, XRN1, XRN2, YLPM1, YTHDC1, ZC3H13, ZFC3H1, ZFR, ZMYM2, ZMYND8, ZNF148, ZNF292, ZNF326, ZNF638, ZRANB2
